Phenotype: allodynia
Species: Mus musculus
Database: Mouse Genome Informatics, Mammalian Phenotype annotations of single-gene genotypes
Description: condition in which nonpainful stimuli evoke a pain sensation
Identifier: MP:0003177
Parent terms: is a abnormal pain threshold

Genes whose perturbation gives this phenotype (15):
- Acp3 (acid phosphatase 3): Acp3<tm1Pivi>/Acp3<tm1Pivi> PMID:18940592
- Adora1 (adenosine A1 receptor): Adora1<tm1Bbf>/Adora1<tm1Bbf> PMID:18940592
- Avil (advillin): Avil<tm2(cre)Fawa>/Avil<tm2(cre)Fawa> PMID:30126982
- Dlg4 (discs large MAGUK scaffold protein 4): Dlg4<tm1Grnt>/Dlg4<tm1Grnt> PMID:12593798
- Grin2a (glutamate receptor, ionotropic, NMDA2A (epsilon 1)): Grin2a<tm1.1Ppao>/Grin2a<tm1.1Ppao> PMID:21725314
- Ighmbp2 (immunoglobulin mu DNA binding protein 2): Ighmbp2<em1Cx>/Ighmbp2<em1Cx> PMID:36413117
- Lep (leptin): Lep<ob>/Lep<ob> PMID:19620723
- Mrgpre (MAS-related GPR, member E): Mrgpre<tm1Dgen>/Mrgpre<tm1Dgen> PMID:18197975
- Nipsnap1 (nipsnap homolog 1): Nipsnap1<tm1Eoa>/Nipsnap1<tm1Eoa> PMID:22311985
- Nos2 (nitric oxide synthase 2, inducible): Nos2<tm1Mrl>/Nos2<tm1Mrl> PMID:11379816
- Ntn3 (netrin 3): Ntn3<tm1(KOMP)Mbp>/Ntn3<tm1(KOMP)Mbp> PMID:36587114
- Ptgs1 (prostaglandin-endoperoxide synthase 1): Ptgs1<tm1Unc>/Ptgs1<tm1Unc> PMID:16556900
- Ptgs2 (prostaglandin-endoperoxide synthase 2): Ptgs2<tm1Unc>/Ptgs2<tm1Unc> PMID:16556900
- S100b (S100 protein, beta polypeptide, neural): S100b<tm1Daoh>/S100b<tm1Daoh> PMID:16600520
- Serpina3n (serine (or cysteine) peptidase inhibitor, clade A, member 3N): Serpina3n<tm1.2Lbrl>/Serpina3n<tm1.2Lbrl> PMID:25915831
